Organism: Mus musculus
Source: miEAA, NPInter mature

microRNAs (1):
mmu-miR-182-5p

microRNA set: Ythdf3
